Organism: Homo sapiens
Source: Harmonizome dataset HPM Cell Type and Tissue Protein Expression Profiles
Set type: cell type or tissue
Association: protein-cell type or tissue associations by differential expression of protein across tissues and cell types
Measurement: protein expression by mass spectrometry

High expression (262):
ZFTRAF1, TESMIN, BRD8, ATP9B, CDC45, HLTF, WASHC3, MORC1, CCT4, SEC13, UGP2, KIF9, STK38L, KIF3C, PNMA8B, RFC4, WIPI2, SHOC2, RNF216, CCNB1IP1, MCAT, FAM177A1, MATCAP2, DIABLO, SMG6,
FAM114A2, GEMIN2, LARP1B, MYO9A, BRAF, UAP1L1, TSC2, SESN1, PIAS2, ABCC1, PPP5D1P, LIPT2, RUVBL2, SLC39A11, DNAJC21, ATG4C, TBC1D20, MECR, TRPM7, LIMK2, CDC23, ADCY6, TAB3, TLR6, STIP1,
TMUB2, NAA30, CERS5, ORC4, ADPRH, NPIPB3, METTL6, TMEM254, NDC80, LPIN2, SLC2A5, PPP1R21, TMEM268, RPS6KC1, KATNA1, PCNA, ERGIC2, AK7, COMP, TBX20, OCIAD1, CRACD, ANXA13, DNAAF1, SLC67A1,
SMPD2, CDC37L1, LRWD1, PPP2CA, LARP4B, DGAT1, CHMP4B, TMEM168, CCP110, ILF3, IFT56, VCP, POMZP3, UBR7, MKLN1, UBR1, DPP8, NMD3, CCDC138, IFT80, ACOT8, MTIF3, MDC1, DHX32, YIPF3,
RAB9B, PRMT9, PRC1, UBAC1, LIN37, ITGA10, THUMPD3, GMPPA, GPRC5B, ENTPD5, CFAP45, ABCE1, AACS, KCTD16, POLI, HTRA3, ASPM, DBT, FUT8, HACL1, HELZ, SNX30, MRGBP, PPP2CB, AMDHD2,
BSDC1, NEK4, AKAP10, MRTFB, YRDC, MICU3, WRAP73, BRAP, CSTF3, TIAM1, TATDN3, ACAT1, GGTLC2, CTSF, PANK2, BAG5, RPL22, UPF3A, CHMP5, TASOR, RUVBL1, TSLIG3C, LARP7, CMC1, NCOA5,
MUL1, CEP43, MRTFA, PI4K2A, GOLGA5, RETSAT, PPIC, CFAP298, DDA1, DPM3, OR5J2, RPS11, LYRM4, IQCB1, TSNAX, PPP2R2C, FER, HNRNPM, GLB1L, ATE1, SEC22B, OGFOD1, PEX19, CDK7, CFAP36,
BEND6, CHD1L, MAP3K7, CDNF, PSMG3, NAA35, CACNA1B, GRN, RCC1L, RAB26, COMMD2, TTC5, HAX1, ERO1B, JCAD, ADGRV1, DES, HMBS, CDRT15, RAB6A, SOX30, TDRKH, PSMD12, RAF1, FCHSD2,
RALGPS2, KIFC3, ATG16L1, LZTS2, UEVLD, ERP29, STK36, FREM3, CIBAR1, HMMR, WNK3, NAA11, AKAP11, FSIP2, IL10, CBX5, ANKS1A, SBNO1, DHRS4, SBNO2, PRIM1, PWP1, RAB11FIP5, ADPRS, KPNA2,
PPP4R1, MRPS6, CACYBP, KIF2B, MTMR6, MYH10, MTAP, PHACTR1, RNGTT, TMA7, MTM1, SLC38A10, WASF1, DHRSX, SSU72, HSPA5, CDK1, GDI2, HEXIM1, PIGG, CTAGE1, LRRC40, RAB10, RAB38, TRAF6,
RARS2, EIF2B5, NEU1, PDILT, CCDC51, OCIAD2, SCP2, RNF17, GPX7, PPP6R2, GLT6D1, SUMF2

Low expression (329):
ATP5MG, FAM50A, KRT12, ZNF512B, HPCAL1, CDK11B, CDK11A, CTNNBL1, UBE2G2, RFTN1, NDUFV3, ATP5MJ, METTL16, TRIM33, TRIM15, EHD3, PPRC1, MAP2K6, KRT38, CEBPB, PMM1, HINT1, ADGRF3, PRUNE1, TAF2,
ARAP1, MICOS13, VIRMA, MRPL20, TRAPPC2L, MRPS26, PTP4A2, SUPT7L, GGACT, IREB2, PHKA2, UQCRH, CCNC, SRPK3, ZNF606, BCL7B, BCL7A, KRT27, KRT35, KRT37, KRT26, ALG3, ENSA, CASP6, ANKEF1,
USF1, ATF1, ILF2, ANP32D, PATJ, XPA, LSM7, RAB1B, CNBP, KRT28, SPINDOC, TXNDC9, MRPL11, ZNF347, PPCS, RFC1, LSM1, NDUFA3, ZNF384, ZNF311, SCYL3, STRAP, NARS2, RIOX2, PTER,
ZNF732, MAGED1, ANAPC5, SORL1, HSF2, ZNF629, ARL6IP4, GOLGA8O, ZNF726, IER3IP1, PCNX2, ZNF680, ZMYM3, ZNF888, POGLUT2, RPA3, TCERG1L, SHISA8, MT-ND5, POLR2L, UBE2D2, TRIM64, TRIM64B, SLC12A3, PCDH18,
TXNL4A, LRRC45, RASGRF2, MRPS28, HSF1, KRT33B, ETNPPL, CETN2, MARF1, NR2C2, ZNF141, ZSCAN29, MRM3, PABPN1L, RINL, DNAH6, ZNF85, VPS25, PRPF39, SPTBN4, CTDSPL2, SAMD15, LTA4H, ALKBH7, ANP32B,
RFC2, CHD7, UBE2N, RIPOR1, CEP295, AP1S2, RTTN, ZKSCAN7, NXT1, KRT31, ANP32CP, MAZ, DERL2, THOC7, ARHGEF28, KRT32, NR2C2AP, CACNG6, MORC4, ZNF18, MGA, ZNF574, HTT, DARS2, FCHSD1,
CCNL1, ZNF787, PPP2R5A, MOSPD2, ZNF91, GTF2I, NCALD, ARID1B, PHAX, NEURL1B, BIN1, EIF4EBP2, FLJ44635, MRPS7, TBP, ST7, CSPP1, GPRASP1, TSTD1, COMMD4, NUTF2, SFN, LAMTOR4, PRMT8, NME2,
WASHC5, PIGT, GTF3C5, DEDD, IQSEC1, NTHL1, UQCR10, CHAMP1, VPS50, ZNF607, ZNF181, HIKESHI, ZNF236, PPIAL4F, PPIAL4C, PKD1, PPIAL4A, PPIAL4E, NHERF4, PPIAL4D, ZNF45, RAB4B, LOC256374, NAV3, ACTN3,
RBM4, PDLIM1, ZNF880, RTF2, NMRK1, MIA2, ZNF480, PPP3R1, UBE2D3, ZNF799, LGALS9, FAM120B, HAVCR2, RPS6KA5, ZNF74, NOP10, ANP32A, NME1, NDUFB1, CTSA, UTP23, PITPNC1, TMEM33, ZNF195, IRS2,
ZFP62, ATP5MF, LRSAM1, LGALS9C, PTDSS1, SLC25A40, LGALS9B, PPP1R2, MYL10, GHITM, ZNF780B, AUP1, ZNF460, CXorf65, MFAP3, PTCD3, ZMYND8, KRT24, FIS1, NCOR2, SNRPE, SACS, KRT3, TRIM32, EIF4E3,
KRT25, KRT36, ARMC8, GSTP1, MFAP3L, USP39, SKAP2, GTF3C2, NDUFA6, GSTO1, TFCP2, DGUOK, SLC7A2, ARNT, TSPO, REPIN1, INTS10, GTF3C1, DCAF7, MGAM, UBL4A, CREB1, ZNF813, PLA2R1, ACSL5,
FIGLA, TAF10, RNASEL, FEM1A, SUPT4H1, KRT80, TAF7, YY2, TSR2, SH2D4A, SNF8, ZNF486, PQBP1, RABEP2, ANO8, C19orf12, TTC9C, MPV17, BCKDHB, MRPS24, PHIP, MYL1, FIGNL1, POLR2H, ZNF519,
ZNF234, ZNF224, CDYL, LENG8, ZNF578, TEAD2, ZNF251, ZNF600, SETD3, PELO, ZNF215, ZNF320, TPRA1, RBM4B, ZNF595, PFDN4, NOA1, TOP1MT, DLG5, ZNF585B, ZNF143, ZNF429, CHLSN, ZNF679, BUD31,
ZNF544, URB1, PHC3, GRPEL1

Gene list: adult testis
